Organism: Mus musculus
Source: Mouse Genome Informatics, Mammalian Phenotype annotations of single-gene genotypes

Genes whose perturbation gives this phenotype (3):
- Tmem18 (transmembrane protein 18): Tmem18<tm1a(EUCOMM)Wtsi>/Tmem18<tm1a(EUCOMM)Wtsi> PMID:28811369
- Lmna (lamin A): Lmna<em1Fenz>/Lmna<+> PMID:36583724
- Ces2a (carboxylesterase 2A): Ces2a<tm1(KOMP)Vlcg>/Ces2a<tm1(KOMP)Vlcg> PMID:37059417

Phenotype: increased brown adipose tissue mass
increased physical bulk or volume of brown adipose tissue
Identifier: MP:0014170
Synonyms: increased BAT mass
Parent terms: is a abnormal brown adipose tissue mass
